# misfolded or incompletely synthesized protein catabolic process (GO:0006515)

Organism: Caenorhabditis elegans
Source: WormEnrichr library GO Biological Process AutoRIF Predicted zscore
Set type: genes predicted for the term from their co-expression with genes already linked to it

Genes (199):
agef-1, ama-1, apc-1, apc-17, arrd-28, atl-1, atm-1, attf-3, B0511.12, bltp-2, C17H12.7, C39F7.5, cam-1, cand-1, cbp-1, cdh-1, cdh-4, ced-7, cip-2A, cls-3, cmtr-1, cogc-1, cpsf-1, daf-2, daf-4,
daf-8, dcaf-1, denn-4, depd-5, dgk-4, dhc-1, dip-2, dnj-8, dock-11, dpy-21, dpy-28, eel-1, efk-1, efr-3, epg-5, F09E5.10, F10G7.10, F25B4.3, F28C1.3, F39C12.1, F54B3.1, F55F10.1, fhip-1, fnip-2, gei-17,
gei-8, gex-3, gldi-3, gop-1, hecd-1, hgap-2, him-1, hpo-39, ikke-1, ints-2, ints-3, ipla-2, jmjd-4, let-363, let-711, let-765, lin-13, lin-49, lin-59, lpd-3, lrk-1, lrp-2, lst-6, M03D4.5, magi-1,
magu-1, mask-1, met-2, mig-38, mml-1, mrck-1, mtk-1, mtm-3, mtm-5, mtm-6, nfi-1, nhr-20, nhr-71, npp-10, npp-12, npp-21, npp-3, npp-6, nrps-1, nte-1, nurf-1, osm-1, osm-3, pad-1, pezo-1,
phka-1, phkb-1, picd-1, pifk-1A, pld-1, plx-1, pmr-1, pole-1, ppk-3, pqn-87, prp-8, ptp-3, R05D3.12, rbc-1, rbc-2, rbr-2, rgr-1, rha-2, rig-4, rme-6, rme-8, rpb-2, rpi-2, rpm-1, rpoa-1,
sax-2, sax-7, scpr-1, sdc-3, sel-2, set-16, sftb-1, sma-1, smc-4, smk-1, snf-6, snrp-200, snx-13, snx-27, soap-1, spt-5, srxa-3, ssl-1, supr-1, sur-2, T04C9.1, T07F8.1, T24B8.7, taf-1, tbc-11,
tbc-13, tbc-9, ten-1, tftc-1, tmem-131, toe-1, tol-1, tra-2, trpp-8, trpp-9, trr-1, ttc-17, ttc-7, ubr-1, ubr-4, ubr-5, unc-26, unc-40, unc-73, vab-1, vps-11, vps-13D, vps-15, vps-16, vps-18,
vps-50, vps-8, W07E11.1, wdfy-3, xpd-1, xpo-1, Y32H12A.8, Y38C1BA.1, Y47H9C.9, Y50D7A.8, Y57G11C.18, Y60A3A.11, Y71H2B.8, Y75B8A.13, Y75B8A.19, Y79H2A.3, Y92H12A.5, Y92H12BM.1, zer-1, ZK524.4, ZK688.5, znf-236, zoo-1, zyg-9
